Organism: Mus musculus
Source: Mouse Genome Informatics, Mammalian Phenotype annotations of single-gene genotypes

Genes whose perturbation gives this phenotype (5):
- Dclre1c (DNA cross-link repair 1C): Dclre1c<tm1Fwa>/Dclre1c<tm1Fwa> PMID:12504013; Dclre1c<tm2.2Jpdv>/Dclre1c<tm2.2Jpdv> PMID:19692705
- Card11 (caspase recruitment domain family, member 11): Card11<tm1Vmd>/Card11<tm1Vmd> PMID:12867037
- Xrcc6 (X-ray repair cross complementing 6): Xrcc6<tm1Fwa>/Xrcc6<tm1Fwa> PMID:9390689
- Rag1 (recombination activating 1): Rag1<tm1Jsek>/Rag1<tm1Jsek> PMID:19126872
- Ighm (immunoglobulin heavy constant mu): Ighm<tm1Cgn>/Ighm<tm1Cgn> PMID:1545868

Phenotype: absent immature B cells
absence of the cells of the B lymphocyte lineage that have undergone VDJ rearrangement of the heavy chain and V-J rearrangement of the light chain; these cells express IgM on the cell surface but have not yet been selected for self-reactivity
Identifier: MP:0008213
Synonyms: absent immature B lymphocyte; absent immature B-cell; absent immature B-lymphocyte
Parent terms: is a decreased immature B cell number
